# WNK1 (WNK lysine deficient protein kinase 1)

Organism: Homo sapiens
Source: KEA3, Cheng.KSIN library
Content: kinase-substrate interactions compiled by Cheng and colleagues

Substrates (15):
- ANKS1A (ankyrin repeat and sterile alpha motif domain containing 1A)
- ASAP3 (ArfGAP with SH3 domain, ankyrin repeat and PH domain 3)
- HLCS (holocarboxylase synthetase)
- MAPK1 (mitogen-activated protein kinase 1)
- NEUROD1 (neuronal differentiation 1)
- NFATC4 (nuclear factor of activated T cells 4)
- OXSR1 (oxidative stress responsive kinase 1)
- PPP2R5D (protein phosphatase 2 regulatory subunit B'delta)
- PRKCD (protein kinase C delta)
- RPS6KA2 (ribosomal protein S6 kinase A2)
- SLC12A6 (solute carrier family 12 member 6)
- STK39 (serine/threonine kinase 39)
- SUFU (SUFU negative regulator of hedgehog signaling)
- VHL (von Hippel-Lindau tumor suppressor)
- ZYX (zyxin)
